Organism: Danio rerio
Source: Gene Ontology annotations
Aspect: biological process
Evidence codes: IBA biological aspect of ancestor; IEA electronic annotation

Genes annotated directly (2):
- cth (cystathionase (cystathionine gamma-lyase)): involved in, IBA; IEA
- cbsb (cystathionine beta-synthase b): involved in, IEA

GO term: L-cysteine biosynthetic process
The chemical reactions and pathways resulting in the formation of L-cysteine, 2-amino-3-mercaptopropanoic acid.
Identifier: GO:0019344
Synonyms: cysteine anabolism; cysteine biosynthesis; cysteine formation; cysteine synthesis
Parent terms: is a sulfur amino acid biosynthetic process; is a serine family amino acid biosynthetic process; is a proteinogenic amino acid biosynthetic process
